Organism: Homo sapiens
Source: MSigDB 2026.2.Hs, GO biological process

Members (210):
BTK, PLD3, FCRL3, MSR1, CYLD, NOD2, TARBP2, MEFV, PHB1, ZNFX1, ZC3HAV1, TRAF3IP3, TRAF6, RTN4, ABHD8, NLRC3, ADCY7, TLR7, TRIM65, SRC, UNC93B1, TRIM10, PUM2, IKBKB, HAVCR2,
RNF34, PYDC2, YWHAE, TASL, ZCCHC3, USP17L2, PYDC5, TRIM31, NLRX1, RIOK3, PPP6C, MUL1, TLR6, EGFR, RIPK2, SLC19A1, MARK4, KAT2A, PPT1, PRKD1, TREML4, SPSB3, DHX33, USP50, MAP3K7,
HERC6, SMPDL3A, PRKDC, OR6A2, LATS1, USP18, ABHD17A, IRF2, SEC14L1, HSPA8, ZDHHC9, CGAS, MAPK8, IRF7, INAVA, IRGM, NLRP1, PIKFYVE, SLC15A4, KCNK13, HSPA1B, PIK3AP1, ZDHHC12, TNFAIP3, LYPLAL1,
TLR8, BRCC3, IRF3, HMGB1, MIR708, F2RL1, DHX58, TRIM3, NLRP3, ZDHHC5, NLRP6, IPO5, OAS1, TNF, PLCG2, GPATCH3, TIFA, SLC15A3, EIF2AK2, TBK1, FAM120A, TNIP2, IRF1, TLR4, NOP53,
PTPRS, RAB7B, OAS3, PPP2CA, TAB1, UBQLN1, MYO1F, ANKRD17, TRIM25, KCNK6, BECN1, LYN, PRMT5, AURKB, AARS2, ZDHHC1, RSAD2, RFTN1, MAVS, TLR9, OGT, ERBIN, CLPB, TREM2, PCBP2,
P2RX7, GRAMD4, BANF1, ZDHHC18, NOD1, MYD88, DDX3X, SYK, LATS2, IRAK1, IFI16, MAP2K6, DDX41, SLC46A2, OASL, EPG5, NAGK, GNAS, PTPN22, HDAC6, SCIMP, RNF125, IRF5, GBP5, OTULIN,
RIGI, LAMP2, PELI2, BIRC2, ENPP3, BIRC3, TAX1BP1, FBXL2, ZNRF4, DHX35, CPTP, STING1, DDX60, CARD8, CCDC92, UFD1, TSPAN6, RELA, TKFC, CD36, PHB2, ALPK1, TREX1, TIRAP, XIAP,
RNF170, TICAM1, MARCHF5, USP15, CSNK1A1, PARP1, RNF135, TRIM15, TRIM69, NEK7, WDFY1, NR1H4, GBP2, SLC15A2, TLR3, IFIH1, ITCH, C1QBP, IRAK4, PUM1, RNF39, STMP1, CASR, IRAK2, PYCARD,
MIR4691, LILRA4, NPLOC4, HERC5, CASP1, AKT1, HSPA1A, TRIM11, LACC1, ZDHHC3

Gene list: GOBP_CYTOPLASMIC_PATTERN_RECOGNITION_RECEPTOR_SIGNALING_PATHWAY
cytoplasmic pattern recognition receptor signaling pathway
Exact source: GO:0002753
